Organism: Mus musculus
Source: miEAA, miRTarBase mature

microRNAs (1):
- mmu-miR-149-5p

microRNA set: Cant1
